# early-onset epilepsy 2

Organism: Rattus norvegicus
Source: Rat Genome Database disease ontology annotations
Evidence codes: ISO sequence orthology

An epilepsy characterized by neonatal to childhood onset of generalized tonic-clonic seizures that has material basis in heterozygous mutation in the SETD1A gene on chromosome 16p11.2.

Genes annotated directly (1):
- Setd1a (SET domain containing 1A, histone lysine methyltransferase): ISO from OMIM; ISO from ClinVar PMID:25741868

Identifier: DOID:0070471
Synonyms: early-onset epilepsy-2 with or without developmental delay; EPEDD; EPEO2; EPILEPSY, EARLY-ONSET, WITH OR WITHOUT DEVELOPMENTAL DELAY
Parent terms: is a autosomal dominant disease; is a Developmental Disabilities; is a early-onset epilepsy
